# HSD11B1-AS1

Organism: Homo sapiens
Source: Enrichr library lncHUB lncRNA Co-Expression
Set type: genes whose expression correlates most with the named gene across public RNA-seq samples
Resource: https://amp.pharm.mssm.edu/lnchub/

Genes (100):
CYP8B1, DPT, DHRS4L2, ATOX1, FAM47E-STBD1, NR1I3, ANG, AIFM2, GPD1, PPP1R1A, MLXIPL, ELMOD3, ABHD1, SLC19A3, GRHPR, ADH1B, MASP2, NUDT7, NR1H3, ABCA6, AQP7, PNPLA2, PECR, ETFB, HADH,
PALMD, PRKAR2B, RDH5, ADIPOQ, CFHR2, CD19, ALDH1L1, ADH6, CCL15-CCL14, ACVR1C, ACACB, AQP9, PCOLCE2, CPB2, LGALS12, LEP, ACSL1, HPR, AOC3, GPAM, PRAP1, KLB, STBD1, CD300LG, RBP4,
PROC, DEFB132, CIDEC, CD36, G0S2, ECHDC3, ECM2, FAH, PLIN4, ACOT1, RARRES2, NMT2, DGAT2, MRPL46, PLIN1, SLC27A5, TRARG1, KCNIP2, HINT2, ACO1, AADAC, PFKFB1, ALDH2, RETSAT, AKR1C4,
APOC4-APOC2, MMD, CCL16, HJV, CDO1, SIK2, CIDEA, SERPINC1, GPR146, GYG2, APOC1, NUDT6, SEMA3G, C4BPB, LPL, FUOM, ZNF511-PRAP1, FABP4, HSD11B1, APOC4, GHR, CCL14, LIPE, AOX1, C14orf180
